Disease: normophosphatemic familial tumoral calcinosis
Species: Xenopus tropicalis
Database: Alliance of Genome Resources disease annotations
Description: A calcinosis that is characterized by massive periarticular, and seldom visceral, deposition of calcified tumors.
Identifier: DOID:0080170
Synonyms: NFTC; tumoral calcinosis with normophosphatemia
Parent terms: is a calcinosis
Evidence codes: IEA electronic annotation

Associated genes (1):
- samd9l (sterile alpha motif domain containing 9-like): implicated via orthology, IEA based on SAMD9 (Hsa), Samd9l (Mmu)
